TG(20:4(8Z,11Z,14Z,17Z)/16:0/20:5(5Z,8Z,11Z,14Z,17Z))
Homo sapiens, Harmonizome dataset HMDB Metabolites of Enzymes

Link: http://www.hmdb.ca/metabolites/HMDB55547
Set type: metabolite
Association: protein-metabolite associations by manual literature curation
Measurement: association by literature curation

Genes (34):
APOA1, APOA4, APOA5, APOB, APOC3, APOE, CD36, CEL, CES1, CETP, CPT1A, CPT1B, CPT2, DGAT1, DGAT2, LIPA, LIPC, LIPE, LIPF, LIPG, LPL, MGLL, MOGAT1, MOGAT2, MOGAT3,
MTTP, P4HB, PLB1, PNLIP, PNLIPRP1, PNLIPRP2, PNPLA3, PNPLA4, SLC27A1
